Organism: Homo sapiens
Source: Harmonizome dataset DisGeNET Gene-Disease Associations
Set type: disease
Association: gene-disease associations curated from genetic association studies
Measurement: genetic association by data aggregation from genome-wide association and other genetic association studies

Genes (13):
- ASS1 (argininosuccinate synthase 1)
- CA9 (carbonic anhydrase 9)
- EGFR (epidermal growth factor receptor)
- FLT1 (fms related receptor tyrosine kinase 1)
- HLA-A (major histocompatibility complex, class I, A)
- KDR (kinase insert domain receptor)
- LDHA (lactate dehydrogenase A)
- MGMT (O-6-methylguanine-DNA methyltransferase)
- MMP2 (matrix metallopeptidase 2)
- MMP9 (matrix metallopeptidase 9)
- TGFB2 (transforming growth factor beta 2)
- UGT1A1 (UDP glucuronosyltransferase family 1 member A1)
- WT1 (WT1 transcription factor)

Gene list: Recurrent Malignant Glioma
Link: https://www.disgenet.org/browser/0/1/0/C4684861
